Organism: Bos taurus
Source: Gene Ontology annotations
Aspect: biological process
Evidence codes: IBA biological aspect of ancestor; IEA electronic annotation

Genes annotated directly (4):
- ADGRB2 (adhesion G protein-coupled receptor B2): involved in, IEA
- AKAP5 (A-kinase anchoring protein 5): involved in, IEA
- NFATC1 (nuclear factor of activated T cells 1): involved in, IBA; IEA
- PPP3CB (protein phosphatase 3 catalytic subunit beta): involved in, IEA

Genes annotated directly: involved in, IBA (4):
- NFAM1 (NFAT activating protein with ITAM motif 1)
- PPP3CA (protein phosphatase 3 catalytic subunit alpha)
- NFATC2 (nuclear factor of activated T cells 2)
- PPP3R1 (protein phosphatase 3 regulatory subunit B, alpha)

GO term: calcineurin-NFAT signaling cascade
Any intracellular signal transduction in which the signal is passed on within the cell by activation of a member of the NFAT protein family as a consequence of NFAT dephosphorylation by Ca(2+)-activated calcineurin. The cascade begins with calcium-dependent activation of the phosphatase calcineurin. Calcineurin dephosphorylates multiple phosphoserine residues on NFAT, resulting in the translocation of NFAT to the nucleus. The cascade ends with regulation of transcription by NFAT. The calcineurin-NFAT cascade lies downstream of many cell surface receptors, including G protein-coupled receptors (GPCRs) and receptor tyrosine kinases (RTKs) that signal to mobilize calcium ions (Ca2+).
Identifier: GO:0033173
Parent terms: is a calcineurin-mediated signaling
